intestine (part 7 of 7)
Caenorhabditis elegans, Alliance of Genome Resources curated wild-type expression

A chain of very large cuboidal cells forming a wide central lumen in which food arrives from the posterior pharynx, is digested, and from which waste products proceed to the rectum.  Intestinal rings form in groups of two and four cells surrounding the common lumen; thus the epithelium is only one cell deep at any point, with neighboring cells firmly secured to their neighbors by apical adherens junctions.  These cells have very large nuclei and many large vacuoles, yolk granules, and other inclusions; the latter increase in number and electron density as the animal ages.

Identifier: WBbt:0005772
Parent terms: is a organ; part of digestive tract; part of alimentary system
Child terms with annotated genes: intestinal lumen (1); intestinal cell (220)

Genes expressed here, continued:
- sut-2: (Nematoda Life Stage, in situ reporter) PMID:19273536; (Nematoda Life Stage, immunohistochemistry) PMID:19273536
- svh-2: (Nematoda Life Stage, in situ reporter) PMID:11997343; (Nematoda Life Stage, in situ reporter) PMID:22388962
- svh-5: (Nematoda Life Stage, in situ reporter) PMID:15338614
- swah-1: (Nematoda Life Stage, in situ reporter) PMID:19875417
- swan-2: (Nematoda Life Stage, in situ reporter) PMID:15338614
- swsn-4: (Nematoda Life Stage, in situ reporter) PMID:15338614
- swsn-7: (Nematoda Life Stage, in situ reporter) PMID:15338614
- swsn-9: (all stages Ce, in situ reporter) PMID:25713357
- swt-3 (Sugar transporter SWEET1): (Nematoda Life Stage, in situ reporter) PMID:15338614; (larva Ce, in situ reporter) PMID:20226563
- syf-1: (Nematoda Life Stage, in situ reporter) PMID:15338614
- syf-3: (Nematoda Life Stage, in situ reporter) PMID:15338614
- sym-4: (Nematoda Life Stage, in situ reporter) PMID:15338614
- sysm-1: (Nematoda Life Stage, in situ reporter) PMID:19837372; (Nematoda Life Stage, in situ reporter) PMID:30905669
- syx-6: (Nematoda Life Stage, in situ reporter) PMID:15338614
- T03F6.3: (Nematoda Life Stage, in situ reporter) PMID:15338614
- T04C9.1: (Nematoda Life Stage, in situ reporter) PMID:15338614
- T06G6.5: (Nematoda Life Stage, in situ reporter) PMID:17244357
- T08B2.11: (Nematoda Life Stage, in situ reporter) PMID:17244357
- T09B4.8: (Nematoda Life Stage, in situ reporter) PMID:15338614
- T09F3.2: (Nematoda Life Stage, in situ reporter) PMID:15338614
- T10B11.6: (Nematoda Life Stage, in situ reporter) PMID:21611156; (Nematoda Life Stage, in situ reporter) PMID:15338614
- T16G1.6: (Nematoda Life Stage, in situ reporter) PMID:20929438
- T21H3.1: (Nematoda Life Stage, RNA in situ) PMID:17113066; (Nematoda Life Stage, in situ reporter) PMID:15338614
- T22D1.3: (Nematoda Life Stage, in situ reporter) PMID:15338614
- T22H9.1: (Nematoda Life Stage, in situ reporter) PMID:15338614
- T23B12.6: (Nematoda Life Stage, in situ reporter) PMID:15338614
- T23G5.2: (Nematoda Life Stage, in situ reporter) PMID:15338614
- T26C12.1: (Nematoda Life Stage, in situ reporter) PMID:15338614
- T26E3.4 (RWD domain-containing protein): (larva Ce, in situ reporter) PMID:20226563; (adult Ce, in situ reporter) PMID:20226563
- T27F6.6: (Nematoda Life Stage, in situ reporter) PMID:15338614
- T28C6.7: (Nematoda Life Stage, in situ reporter) PMID:15338614
- T28D9.1: (Nematoda Life Stage, in situ reporter) PMID:15338614
- tab-1: (Nematoda Life Stage, in situ reporter) PMID:17244357
- tag-123: (Nematoda Life Stage, in situ reporter) PMID:15338614
- tag-180: (Nematoda Life Stage, in situ reporter) PMID:16838374
- tag-196: (Nematoda Life Stage, in situ reporter) PMID:15338614
- tag-244: (Nematoda Life Stage, in situ reporter) PMID:15338614
- tag-250: (Nematoda Life Stage, in situ reporter) PMID:11997343
- tag-68: (Nematoda Life Stage, in situ reporter) PMID:17244357
- tag-96: (Nematoda Life Stage, in situ reporter) PMID:15338614
- tap-1: (Nematoda Life Stage, in situ reporter) PMID:16049479; (Nematoda Life Stage, in situ reporter) PMID:15338614
- tars-1: (Nematoda Life Stage, in situ reporter) PMID:15338614
- tat-1: (Nematoda Life Stage, in situ reporter) PMID:21170358
- tat-2: (Nematoda Life Stage, in situ reporter) PMID:15338614; (adult Ce, in situ reporter) PMID:18831765; 4 more
- tat-4: (3-fold embryo Ce, in situ reporter) PMID:18831765; (2-fold embryo Ce, in situ reporter) PMID:18831765
- tatn-1: (Nematoda Life Stage, in situ reporter) PMID:15338614; (Nematoda Life Stage, in situ reporter) PMID:18227072; 1 more
- tax-2: (Nematoda Life Stage, in situ reporter) PMID:15338614; (Nematoda Life Stage, in situ reporter) PMID:33378642
- tax-6: (Nematoda Life Stage, in situ reporter) PMID:17673661; (Nematoda Life Stage, in situ reporter) PMID:15338614
- tba-1: (Nematoda Life Stage, immunohistochemistry) PMID:7742369; (Nematoda Life Stage, expression assay) PMID:27654945
- tba-2: (Nematoda Life Stage, expression assay) PMID:27654945
- tba-6: (Nematoda Life Stage, RNA in situ) PMID:12167287
- tbb-1: (Nematoda Life Stage, expression assay) PMID:27654945
- tbc-10: (Nematoda Life Stage, in situ reporter) PMID:15338614
- tbc-11: (Nematoda Life Stage, in situ reporter) PMID:15338614
- tbc-13: (Nematoda Life Stage, in situ reporter) PMID:15338614
- tbc-2 (PH domain-containing protein): (Nematoda Life Stage, in situ reporter) PMID:19542357
- tbc-7: (Nematoda Life Stage, in situ reporter) PMID:31799933
- tbc-9: (Nematoda Life Stage, in situ reporter) PMID:15338614
- tbcd-1: (Nematoda Life Stage, in situ reporter) PMID:15338614
- tbh-1: (Nematoda Life Stage, in situ reporter) PMID:15338614
- tbx-35: (Nematoda Life Stage, in situ reporter) PMID:17244357
- tbx-39: (Nematoda Life Stage, in situ reporter) PMID:17244357
- tbx-8: (Nematoda Life Stage, in situ reporter) PMID:17244357
- tceb-3: (Nematoda Life Stage, in situ reporter) PMID:15338614
- tdp-1 (Tar DNA-binding protein homolog 1): (Nematoda Life Stage, in situ reporter) PMID:22792076
- ten-1: (Nematoda Life Stage, in situ reporter) PMID:20497576; (Nematoda Life Stage, in situ reporter) PMID:15936327
- tes-1: (Nematoda Life Stage, in situ reporter) PMID:15338614
- tfg-1: (Nematoda Life Stage, immunohistochemistry) PMID:21478858
- tgt-2: (Nematoda Life Stage, in situ reporter) PMID:15338614
- tiar-1 (Cytotoxic granule-associated RNA binding protein tiar-1;RRM domain-containing protein): (Nematoda Life Stage, in situ reporter) PMID:15338614
- tin-44: (Nematoda Life Stage, in situ reporter) PMID:15338614
- tir-1: (Nematoda Life Stage, in situ reporter) PMID:15338614; (Nematoda Life Stage, expression assay) PMID:15625192
- tkr-3: (Nematoda Life Stage, in situ reporter) PMID:15338614
- tkt-1 (transketolase): (Nematoda Life Stage, in situ reporter) PMID:15338614
- tli-1: (Nematoda Life Stage, in situ reporter) PMID:15338614
- tlk-1: (Nematoda Life Stage, in situ reporter) PMID:15338614
- tlp-1: (Nematoda Life Stage, in situ reporter) PMID:17244357; (Nematoda Life Stage, in situ reporter) PMID:11880358
- tmem-120: (Nematoda Life Stage, in situ reporter) PMID:15338614
- tmem-131: (Nematoda Life Stage, in situ reporter) PMID:32095531
- tmem-135: (Nematoda Life Stage, in situ reporter) PMID:15338614; (Nematoda Life Stage, in situ reporter) PMID:21151927
- tmem-189: (Nematoda Life Stage, in situ reporter) PMID:15338614
- tmem-39: (Nematoda Life Stage, in situ reporter) PMID:33531362
- toe-4: (Nematoda Life Stage, in situ reporter) PMID:15338614
- toh-1: (Nematoda Life Stage, in situ reporter) PMID:20109220
- tomm-40 (Mitochondrial import receptor subunit TOM40 homolog): (Nematoda Life Stage, in situ reporter) PMID:21264209
- tomm-7: (Nematoda Life Stage, in situ reporter) PMID:15338614
- top-1: (Nematoda Life Stage, immunohistochemistry) PMID:11318873; (Nematoda Life Stage, in situ reporter) PMID:22452997
- top-3B: (Nematoda Life Stage, in situ reporter) PMID:15338614
- tpa-1: (Nematoda Life Stage, in situ reporter) PMID:15338614
- tpp-2 (Tripeptidyl-peptidase 2): (Nematoda Life Stage, in situ reporter) PMID:17932511
- tps-1: (Nematoda Life Stage, in situ reporter) PMID:23312285; (Nematoda Life Stage, in situ reporter) PMID:33673074
- tps-2: (Nematoda Life Stage, in situ reporter) PMID:33673074
- tra-1 (Sex-determining transformer protein 1): (Nematoda Life Stage, immunohistochemistry) PMID:11703944; (Nematoda Life Stage, in situ reporter) PMID:15338614; 2 more
- tra-3: (Nematoda Life Stage, in situ reporter) PMID:22479198
- trak-1: (Nematoda Life Stage, in situ reporter) PMID:18592415
- trap-2: (Nematoda Life Stage, in situ reporter) PMID:26430702
- tre-3: (Nematoda Life Stage, in situ reporter) PMID:15338614
- tre-4: (Nematoda Life Stage, in situ reporter) PMID:23312285; (Nematoda Life Stage, in situ reporter) PMID:15338614
- trhr-1: (Nematoda Life Stage, in situ reporter) PMID:15338614
- trmt-10C.2: (Nematoda Life Stage, in situ reporter) PMID:15338614
- trpa-1: (Nematoda Life Stage, in situ reporter) PMID:15338614
- trx-1: (Nematoda Life Stage, in situ reporter) PMID:15338614; (Nematoda Life Stage, in situ reporter) PMID:28179109; 2 more
- trx-3: (Nematoda Life Stage, in situ reporter) PMID:15338614; (Nematoda Life Stage, in situ reporter) PMID:24316195
- trx-4 (Thioredoxin): (Nematoda Life Stage, in situ reporter) PMID:15338614
- trxr-1: (Nematoda Life Stage, in situ reporter) PMID:21199936; (Nematoda Life Stage, in situ reporter) PMID:22836943
- trxr-2: (Nematoda Life Stage, in situ reporter) PMID:15338614; (Nematoda Life Stage, in situ reporter) PMID:22836943; 1 more
- tsg-101: (Nematoda Life Stage, in situ reporter) PMID:15338614
- tsn-1 (Staphylococcal nuclease domain-containing protein 1): (Nematoda Life Stage, in situ reporter) PMID:15338614
- tsp-1: (Nematoda Life Stage, in situ reporter) PMID:38266092
- tsp-12: (Nematoda Life Stage, in situ reporter) PMID:28068334
- tsp-21: (adult Ce, in situ reporter) PMID:25978409; (embryo Ce, in situ reporter) PMID:25978409; 1 more
- ttc-1: (Nematoda Life Stage, in situ reporter) PMID:15338614
- ttc-17: (Nematoda Life Stage, in situ reporter) PMID:32694842
- ttc-36: (Nematoda Life Stage, in situ reporter) PMID:15338614
- ttc-4 (Cns1/TTC4 wheel domain-containing protein): (Nematoda Life Stage, in situ reporter) PMID:15338614
- tth-1: (adult Ce, immunohistochemistry) PMID:15269284; (larva Ce, immunohistochemistry) PMID:15269284; 1 more
- ttll-12: (Nematoda Life Stage, in situ reporter) PMID:15338614; (Nematoda Life Stage, in situ reporter) PMID:21611156
- ttm-1: (Nematoda Life Stage, in situ reporter) PMID:23717214
- ttx-7 (Inositol monophosphatase ttx-7): (Nematoda Life Stage, in situ reporter) PMID:17158747
- ttyh-1: (Nematoda Life Stage, in situ reporter) PMID:15338614
- twf-2: (larva Ce, in situ reporter) PMID:20226563; (adult Ce, in situ reporter) PMID:20226563
- twk-23: (Nematoda Life Stage, in situ reporter) PMID:11301195
- twk-40: (Nematoda Life Stage, in situ reporter) PMID:38957449
- twk-6: (Nematoda Life Stage, in situ reporter) PMID:15338614
- tyra-3: (Nematoda Life Stage, in situ reporter) PMID:15338614; (Nematoda Life Stage, in situ reporter) PMID:31462774
- uaf-2: (Nematoda Life Stage, in situ reporter) PMID:15338614
- uba-1: (Nematoda Life Stage, in situ reporter) PMID:16458514; (Nematoda Life Stage, in situ reporter) PMID:15338614
- ubc-1: (Nematoda Life Stage, in situ reporter) PMID:15338614
- ubc-14: (Nematoda Life Stage, in situ reporter) PMID:15338614
- ubc-20 (UBC core domain-containing protein): (Nematoda Life Stage, in situ reporter) PMID:15338614
- ubh-4: (Nematoda Life Stage, in situ reporter) PMID:23770237; (Nematoda Life Stage, expression assay) PMID:37767001
- ubl-5: (Nematoda Life Stage, in situ reporter) PMID:16816413; (Nematoda Life Stage, in situ reporter) PMID:28844202
- ubq-2: (Nematoda Life Stage, in situ reporter) PMID:7556908
- ubql-1: (Nematoda Life Stage, in situ reporter) PMID:15338614
- ubxn-2: (Nematoda Life Stage, in situ reporter) PMID:15338614
- ucr-2.2: (Nematoda Life Stage, in situ reporter) PMID:15338614
- uev-1: (Nematoda Life Stage, in situ reporter) PMID:21179194
- ufc-1: (Nematoda Life Stage, in situ reporter) PMID:23449979
- ufd-3: (Nematoda Life Stage, in situ reporter) PMID:15338614
- ufl-1 (E3 UFM1-protein ligase 1 homolog): (Nematoda Life Stage, in situ reporter) PMID:23449979
- ufm-1: (Nematoda Life Stage, in situ reporter) PMID:23449979; (Nematoda Life Stage, in situ reporter) PMID:15338614
- uggt-1: (Nematoda Life Stage, in situ reporter) PMID:32885150
- ugt-16: (Nematoda Life Stage, in situ reporter) PMID:20929438
- ugt-29: (Nematoda Life Stage, in situ reporter) PMID:27273550
- ugt-50: (Nematoda Life Stage, in situ reporter) PMID:15693946
- ugt-58: (Nematoda Life Stage, in situ reporter) PMID:15338614
- ugt-61: (Nematoda Life Stage, in situ reporter) PMID:15338614
- ugt-8: (Nematoda Life Stage, in situ reporter) PMID:15338614
- uig-1: (Nematoda Life Stage, in situ reporter) PMID:15338614; (Nematoda Life Stage, in situ reporter) PMID:31042115
- umps-1: (adult Ce, in situ reporter) PMID:20148972; (Nematoda Life Stage, in situ reporter) PMID:19645718; 2 more
- unc-108: (Nematoda Life Stage, in situ reporter) PMID:18256195; (Nematoda Life Stage, in situ reporter) PMID:18434599; 2 more
- unc-11: (Nematoda Life Stage, immunohistochemistry) PMID:10397769; (Nematoda Life Stage, in situ reporter) PMID:10397769
- unc-116: (Nematoda Life Stage, in situ reporter) PMID:15338614
- unc-122: (Nematoda Life Stage, in situ reporter) PMID:15338614
- unc-130: (Nematoda Life Stage, in situ reporter) PMID:11018016
- unc-14: (Nematoda Life Stage, in situ reporter) PMID:28542414; (Nematoda Life Stage, in situ reporter) PMID:28889102
- unc-16: (Nematoda Life Stage, in situ reporter) PMID:11738026
- unc-18: (Nematoda Life Stage, in situ reporter) PMID:26291158
- unc-26: (Nematoda Life Stage, in situ reporter) PMID:15338614
- unc-32: (Nematoda Life Stage, RNA in situ) PMID:11110798
- unc-43: (Nematoda Life Stage, in situ reporter) PMID:15338614
- unc-44: (Nematoda Life Stage, in situ reporter) PMID:15338614
- unc-50: (Nematoda Life Stage, in situ reporter) PMID:17853888
- unc-52: (Nematoda Life Stage, in situ reporter) PMID:15338614
- unc-57: (Nematoda Life Stage, in situ reporter) PMID:14622579; (Nematoda Life Stage, in situ reporter) PMID:15338614; 1 more
- unc-60: (Nematoda Life Stage, immunohistochemistry) PMID:12679387
- unc-62: (Nematoda Life Stage, in situ reporter) PMID:23468654; (Nematoda Life Stage, in situ reporter) PMID:23586691
- unc-64: (Nematoda Life Stage, immunohistochemistry) PMID:9614171
- unc-68: (Nematoda Life Stage, in situ reporter) PMID:9135117
- unc-7: (Nematoda Life Stage, in situ reporter) PMID:19621339
- unc-73: (Nematoda Life Stage, in situ reporter) PMID:9529254; (Nematoda Life Stage, in situ reporter) PMID:15338614
- unc-77: (Nematoda Life Stage, in situ reporter) PMID:15338614
- unc-83: (Nematoda Life Stage, immunohistochemistry) PMID:11748140; (Nematoda Life Stage, in situ reporter) PMID:15338614
- unc-85: (Nematoda Life Stage, expression assay) PMID:38608859
- unc-94: (Nematoda Life Stage, in situ reporter) PMID:17976644; (Nematoda Life Stage, immunohistochemistry) PMID:24677443
- usp-39: (Nematoda Life Stage, in situ reporter) PMID:15338614
- usp-46: (Nematoda Life Stage, in situ reporter) PMID:21273419
- utx-1: (Nematoda Life Stage, in situ reporter) PMID:21803287
- vab-10 (Calponin-homology (CH) domain-containing protein;GAR domain-containing protein;Microtubule-actin cross-linking factor 1;Nesprin-1;Spectrin beta chain): (embryo Ce, expression assay) PMID:34242576
- vab-3: (Nematoda Life Stage, in situ reporter) PMID:23586691; (Nematoda Life Stage, in situ reporter) PMID:17244357
- vang-1: (Nematoda Life Stage, immunohistochemistry) PMID:20004187
- vav-1: (Nematoda Life Stage, in situ reporter) PMID:15338614
- vbh-1: (Nematoda Life Stage, in situ reporter) PMID:15338614
- vdac-1: (Nematoda Life Stage, in situ reporter) PMID:15338614
- ver-1: (Nematoda Life Stage, in situ reporter) PMID:12161275
- vha-1: (Nematoda Life Stage, RNA in situ) PMID:22426883
- vha-12 (V-type proton ATPase subunit B 1): (Nematoda Life Stage, in situ reporter) PMID:22426883; (Nematoda Life Stage, in situ reporter) PMID:15338614
- vha-13: (Nematoda Life Stage, in situ reporter) PMID:15338614
- vha-15: (Nematoda Life Stage, in situ reporter) PMID:15338614
- vha-16: (Nematoda Life Stage, in situ reporter) PMID:15338614
- vha-17: (Nematoda Life Stage, immunohistochemistry) PMID:15866168
- vha-19: (Nematoda Life Stage, in situ reporter) PMID:22768351
- vha-20: (fully-elongated embryo Ce, in situ reporter) PMID:26667573; (larva Ce, in situ reporter) PMID:26667573; 2 more
- vha-6: (adult Ce, in situ reporter) PMID:28696216; (Nematoda Life Stage, immunohistochemistry) PMID:11441002; 2 more
- vha-8: (Nematoda Life Stage, immunohistochemistry) PMID:16684534; (Nematoda Life Stage, in situ reporter) PMID:16684534
- vhp-1 (Tyrosine-protein phosphatase vhp-1;protein-tyrosine-phosphatase): (Nematoda Life Stage, in situ reporter) PMID:15116070
- vig-1: (Nematoda Life Stage, in situ reporter) PMID:18806471; (Nematoda Life Stage, in situ reporter) PMID:15338614
- viln-1: (Nematoda Life Stage, in situ reporter) PMID:11997343; (Nematoda Life Stage, in situ reporter) PMID:15338614
- vit-2: (Nematoda Life Stage, in situ reporter) PMID:8264616; (Nematoda Life Stage, in situ reporter) PMID:10588660
- vit-3: (adult Ce, in situ reporter) PMID:30956009; (adult Ce, in situ reporter) PMID:27401555; 1 more
- vit-5: (Nematoda Life Stage, in situ reporter) PMID:23312285; (Nematoda Life Stage, in situ reporter) PMID:15338614
- vit-6: (Nematoda Life Stage, in situ reporter) PMID:15338614
- vms-1: (Nematoda Life Stage, in situ reporter) PMID:21070972
- vpat-1: (Nematoda Life Stage, in situ reporter) PMID:15338614
- vpr-1: (Nematoda Life Stage, in situ reporter) PMID:22264801
- vps-18: (Nematoda Life Stage, in situ reporter) PMID:18923146
- vps-2: (Nematoda Life Stage, in situ reporter) PMID:15338614
- vps-22: (Nematoda Life Stage, in situ reporter) PMID:32829877
- vps-32.1 (Charged multivesicular body protein 4b): (Nematoda Life Stage, in situ reporter) PMID:15338614; (Nematoda Life Stage, immunohistochemistry) PMID:19432559
- vps-33.1: (Nematoda Life Stage, in situ reporter) PMID:25273556; (Nematoda Life Stage, in situ reporter) PMID:27558849
- vps-33.2: (Nematoda Life Stage, in situ reporter) PMID:27558849; (Nematoda Life Stage, in situ reporter) PMID:25273556
- vps-35: (Nematoda Life Stage, in situ reporter) PMID:16571624
- vps-37: (Nematoda Life Stage, in situ reporter) PMID:15338614
- vps-45 (Vacuolar protein sorting-associated protein 45): (Nematoda Life Stage, in situ reporter) PMID:17235359
- vps-52: (Nematoda Life Stage, in situ reporter) PMID:21613545; (Nematoda Life Stage, in situ reporter) PMID:15338614
- vps-53: (Nematoda Life Stage, in situ reporter) PMID:21613545
- vps-54: (Nematoda Life Stage, in situ reporter) PMID:15338614
- vps-8 (Vacuolar protein sorting-associated protein 8 central domain-containing protein;Vps8 domain-containing protein): (Nematoda Life Stage, in situ reporter) PMID:15338614
- vrk-1 (Serine/threonine-protein kinase VRK1): (adult Ce, in situ reporter) PMID:32937443; (larva Ce, in situ reporter) PMID:32937443; 2 more
- vtip-1 (Vha Twelve Interacting Protein): (Nematoda Life Stage, in situ reporter) PMID:15338614
- vwa-8 (ATPase dynein-related AAA domain-containing protein;VWFA domain-containing protein): (Nematoda Life Stage, in situ reporter) PMID:15338614
- W01A11.1: (Nematoda Life Stage, in situ reporter) PMID:15338614
- W01G7.4: (Nematoda Life Stage, in situ reporter) PMID:11997343
- W02H5.8: (Nematoda Life Stage, in situ reporter) PMID:15338614
- W04B5.5: (Nematoda Life Stage, in situ reporter) PMID:15338614
- W04G3.5: (Nematoda Life Stage, in situ reporter) PMID:15338614
- W07G4.5: (Nematoda Life Stage, in situ reporter) PMID:23530068
- W08E12.7: (Nematoda Life Stage, in situ reporter) PMID:17244357
- W08F4.3: (Nematoda Life Stage, in situ reporter) PMID:15338614
- W09C5.1: (Nematoda Life Stage, in situ reporter) PMID:15338614; (Nematoda Life Stage, in situ reporter) PMID:21611156
- W09G3.7: (Nematoda Life Stage, in situ reporter) PMID:24098140
- wdr-23: (Nematoda Life Stage, in situ reporter) PMID:15338614; (Nematoda Life Stage, in situ reporter) PMID:19273594; 1 more
- wdr-46: (Nematoda Life Stage, in situ reporter) PMID:22240150
- wdr-5.1: (Nematoda Life Stage, in situ reporter) PMID:17967446
- wdr-5.2: (Nematoda Life Stage, in situ reporter) PMID:15338614
- wdr-62: (embryo Ce, expression assay) PMID:34242576
- wee-1.3: (larva Ce, in situ reporter) PMID:25298536
- wht-1: (Nematoda Life Stage, in situ reporter) PMID:15338614
- wht-2: (Nematoda Life Stage, in situ reporter) PMID:15338614
- wht-6: (Nematoda Life Stage, in situ reporter) PMID:15338614
- wrk-1: (Nematoda Life Stage, in situ reporter) PMID:17027485; (Nematoda Life Stage, in situ reporter) PMID:19341471
- wrt-10: (Nematoda Life Stage, RNA in situ) PMID:15987632; (Nematoda Life Stage, in situ reporter) PMID:15987632
- wts-1: (Nematoda Life Stage, in situ reporter) PMID:19605499
- wwp-1: (Nematoda Life Stage, in situ reporter) PMID:15338614; (Nematoda Life Stage, in situ reporter) PMID:16049479
- xbp-1: (Nematoda Life Stage, RNA in situ) PMID:16854972
- xdh-1: (Nematoda Life Stage, in situ reporter) PMID:32009302
- xpc-1: (Nematoda Life Stage, in situ reporter) PMID:15338614
- xpf-1: (Nematoda Life Stage, in situ reporter) PMID:15338614; (Nematoda Life Stage, expression assay) PMID:33440146
- xpo-3: (Nematoda Life Stage, in situ reporter) PMID:15338614
- xrep-4: (Nematoda Life Stage, in situ reporter) PMID:28341649
- xrn-2: (Nematoda Life Stage, in situ reporter) PMID:16122351
- Y102A11A.2: (Nematoda Life Stage, in situ reporter) PMID:15338614
- Y105E8A.1: (Nematoda Life Stage, in situ reporter) PMID:15338614
- Y105E8A.14: (Nematoda Life Stage, in situ reporter) PMID:24098140
- Y106G6H.1 (Saposin B-type domain-containing protein): (Nematoda Life Stage, in situ reporter) PMID:15338614
- Y110A7A.9: (Nematoda Life Stage, in situ reporter) PMID:15338614
- Y116A8C.19: (Nematoda Life Stage, in situ reporter) PMID:17244357
- Y116A8C.33: (Nematoda Life Stage, in situ reporter) PMID:11997343
- Y119D3B.14: (Nematoda Life Stage, in situ reporter) PMID:15338614
- Y19D10A.10: (Nematoda Life Stage, in situ reporter) PMID:15338614
- Y25C1A.13: (Nematoda Life Stage, in situ reporter) PMID:15338614
- Y32G9A.13: (Nematoda Life Stage, in situ reporter) PMID:15338614
- Y37E11B.5: (Nematoda Life Stage, in situ reporter) PMID:15338614
- Y41C4A.9: (Nematoda Life Stage, in situ reporter) PMID:15338614
- Y41D4A.4 (Transmembrane 9 superfamily member): (Nematoda Life Stage, in situ reporter) PMID:15338614
- Y42G9A.3: (Nematoda Life Stage, in situ reporter) PMID:15338614
- Y43F4A.1: (Nematoda Life Stage, in situ reporter) PMID:15338614
- Y45G12C.10: (Nematoda Life Stage, in situ reporter) PMID:15338614
- Y47G6A.7: (Nematoda Life Stage, in situ reporter) PMID:15338614
- Y47H10A.5: (Nematoda Life Stage, in situ reporter) PMID:20386745
- Y48A6B.8: (Nematoda Life Stage, in situ reporter) PMID:15338614
- Y48C3A.1: (Nematoda Life Stage, in situ reporter) PMID:15338614
- Y48G10A.1: (Nematoda Life Stage, in situ reporter) PMID:15338614
- Y50D7A.8: (Nematoda Life Stage, in situ reporter) PMID:15338614
- Y54F10AL.1: (Nematoda Life Stage, in situ reporter) PMID:15338614
- Y54G11A.2: (Nematoda Life Stage, in situ reporter) PMID:15338614
- Y54G11A.7: (Nematoda Life Stage, in situ reporter) PMID:15338614
- Y54G2A.18: (Nematoda Life Stage, in situ reporter) PMID:15338614
- Y55D5A.1: (Nematoda Life Stage, in situ reporter) PMID:15693946
- Y55D9A.2 (G-patch domain-containing protein): (Nematoda Life Stage, in situ reporter) PMID:15338614
- Y56A3A.16 (Rubicon Homology domain-containing protein): (adult Ce, in situ reporter) PMID:30783089
- Y56A3A.22: (Nematoda Life Stage, in situ reporter) PMID:33547005
- Y56A3A.7: (Nematoda Life Stage, in situ reporter) PMID:20226079
- Y57G11C.20: (Nematoda Life Stage, in situ reporter) PMID:15338614
- Y58A7A.4: (Nematoda Life Stage, in situ reporter) PMID:16480708
- Y59C2A.2: (Nematoda Life Stage, in situ reporter) PMID:15338614
- Y62E10A.13: (Nematoda Life Stage, in situ reporter) PMID:15338614
- Y73C8B.1: (Nematoda Life Stage, in situ reporter) PMID:15338614
- Y75B8A.7 (U3 small nucleolar ribonucleoprotein MPP10): (Nematoda Life Stage, in situ reporter) PMID:15338614
- Y76B12C.3 (Selenoprotein F;Selenoprotein F/M domain-containing protein): (Nematoda Life Stage, in situ reporter) PMID:15338614
- Y82E9BR.14: (Nematoda Life Stage, in situ reporter) PMID:15338614
- Y82E9BR.3 (ATP synthase c subunit): (Nematoda Life Stage, in situ reporter) PMID:30287841; (all stages Ce, in situ reporter) PMID:30287841
- Y97E10AR.2 (Gamma-glutamyltransferase): (Nematoda Life Stage, in situ reporter) PMID:17848203
- yap-1: (Nematoda Life Stage, in situ reporter) PMID:23396260
- zag-1: (Nematoda Life Stage, in situ reporter) PMID:15338614
- ZC13.1: (Nematoda Life Stage, in situ reporter) PMID:15338614
- ZC204.12: (Nematoda Life Stage, in situ reporter) PMID:16777607
- ZC317.1: (Nematoda Life Stage, in situ reporter) PMID:15338614
- ZC328.3: (Nematoda Life Stage, in situ reporter) PMID:15338614
- ZC373.5: (Nematoda Life Stage, in situ reporter) PMID:15338614
- ZC506.1: (L2 larva Ce, in situ reporter) PMID:35192599; (L1 larva Ce, in situ reporter) PMID:35192599
- zfp-1: (Nematoda Life Stage, in situ reporter) PMID:11997343
- zfp-2 (Zinc finger protein zfp-2): (Nematoda Life Stage, in situ reporter) PMID:17244357
- zig-5: (Nematoda Life Stage, in situ reporter) PMID:15338614
- zip-10: (Nematoda Life Stage, in situ reporter) PMID:29664006; (Nematoda Life Stage, in situ reporter) PMID:17244357
- zip-2: (Nematoda Life Stage, in situ reporter) PMID:22520465
- zip-5: (Nematoda Life Stage, in situ reporter) PMID:17244357
- zip-8: (Nematoda Life Stage, in situ reporter) PMID:15338614
- zipt-17 (Zrt (ZRT), Irt- (IRT-) like Protein Transporter): (Nematoda Life Stage, in situ reporter) PMID:15338614
- zipt-2.3 (Zinc transporter ZIP3): (all stages Ce, in situ reporter) PMID:30996251
- zipt-7.1 (Zinc transporter zipt-7.1): (Nematoda Life Stage, in situ reporter) PMID:15338614; (Nematoda Life Stage, in situ reporter) PMID:15533247
- ZK1127.5: (Nematoda Life Stage, in situ reporter) PMID:15338614
- ZK1320.3: (Nematoda Life Stage, RNA in situ) PMID:10611331
- ZK177.3 (C2H2-type domain-containing protein): (Nematoda Life Stage, in situ reporter) PMID:17244357
- ZK287.1: (Nematoda Life Stage, in situ reporter) PMID:15338614
- ZK512.2: (Nematoda Life Stage, in situ reporter) PMID:15338614
- ZK550.6: (Nematoda Life Stage, in situ reporter) PMID:17244357
- ZK632.12: (Nematoda Life Stage, in situ reporter) PMID:15338614
- ZK632.4: (Nematoda Life Stage, in situ reporter) PMID:15338614
- ZK652.8 (uncharacterized protein): (Nematoda Life Stage, in situ reporter) PMID:15338614
- ZK792.1: (Nematoda Life Stage, in situ reporter) PMID:15338614
- ZK792.4: (Nematoda Life Stage, in situ reporter) PMID:15338614
- ZK829.7: (Nematoda Life Stage, in situ reporter) PMID:15338614
- ZK858.6: (Nematoda Life Stage, in situ reporter) PMID:15338614
- ZK973.11: (Nematoda Life Stage, in situ reporter) PMID:15338614
- znf-207: (Nematoda Life Stage, in situ reporter) PMID:15338614; (Nematoda Life Stage, in situ reporter) PMID:28553202
- znf-593: (Nematoda Life Stage, in situ reporter) PMID:15338614
- znf-622: (L1 larva Ce, in situ reporter) PMID:22901814
- znf-782: (Nematoda Life Stage, in situ reporter) PMID:17244357
- ztf-1: (Nematoda Life Stage, in situ reporter) PMID:16777607
- ztf-16: (Nematoda Life Stage, in situ reporter) PMID:15338614
- ztf-17: (Nematoda Life Stage, in situ reporter) PMID:17244357
- ztf-18: (Nematoda Life Stage, in situ reporter) PMID:11997343; (Nematoda Life Stage, in situ reporter) PMID:17244357
- ztf-22: (Nematoda Life Stage, in situ reporter) PMID:17244357
- ztf-25: (Nematoda Life Stage, in situ reporter) PMID:17244357
- ztf-28: (Nematoda Life Stage, in situ reporter) PMID:19875417; (Nematoda Life Stage, in situ reporter) PMID:21555395
- ztf-7: (L4 larva Ce, in situ reporter) PMID:22901814; (Nematoda Life Stage, in situ reporter) PMID:15338614
- ztf-8: (Nematoda Life Stage, immunohistochemistry) PMID:25329393; (Nematoda Life Stage, in situ reporter) PMID:16777607; 1 more
- zyx-1: (Nematoda Life Stage, in situ reporter) PMID:15338614

Further genes annotated to more specific terms (124):
acd-5, lin-7, daao-1, acs-7, F53H8.3, ddo-2, cat-4, C38D9.2, tbx-9, F38B6.4, ran-2, maph-1.1, ddo-1, pef-1, abcf-3, gex-3, edc-3, ubc-23, let-60, vrp-1, nhr-14, ifa-4, mob-4, viro-2, snb-1,
dach-1, F54C9.7, fzr-1, ubh-2, smg-4, alkb-8, ced-1, fdgt-1, efn-4, tcer-1, smg-2, hrpu-2, mir-240, vha-3, K08C7.4, plin-1, sea-2, rbm-5, syd-2, pycr-4, mes-6, pfas-1, nucb-1, F47B8.3, crn-6,
lid-1, icd-2, fut-2, mir-786, cisd-1, ubh-3, pkc-3, scyl-1, pry-1, sem-2, hrg-3, Y43F4A.3, lin-3, sod-1, rfp-1, cyp-37B1, scl-2, cyc-2.1, hmp-1, crb-1, lir-1, hsp-16.20, vps-51, crb-3, W09B7.2,
spd-2, pfd-6, gei-8, unc-54, dhs-3, egl-13, K04F10.2, sir-2.1, pnc-1, anoh-1, clec-266, clec-42, dyc-1, vha-11, sptf-1, hlh-25, madd-2, rcq-5, hrpk-1, sup-17, dyb-1, nsf-1, clec-43, W06A11.4, nuc-1,
gld-2, eat-3, ric-4, mul-1, gcn-1, ced-5, egl-27, egl-2, exp-2, acox-3, chhy-1, mtm-6, anc-1, gop-1, wrn-1, ubc-13, smp-2, aqp-8, T15B7.15, noca-1, pges-2, ubh-1, sas-4, W09B7.1
